# Hnrnpu (heterogeneous nuclear ribonucleoprotein U) (part 1 of 2)

Organism: Mus musculus
Source: TFLink, small- and large-scale evidence

Targets (4553):
1110004F10Rik, 1600014C23Rik, 1700010I14Rik, 1700056E22Rik, 1810010H24Rik, 1810024B03Rik, 1810062G17Rik, 2010315B03Rik, 2200002D01Rik, 2210016L21Rik, 2310057M21Rik, 2410002F23Rik, 3300002I08Rik, 4833439L19Rik, 4930503L19Rik, 4930519G04Rik, 4930523C07Rik, 4930535I16Rik, 4930558K02Rik, 4931422A03Rik, 4933406P04Rik, 4933408J17Rik, 4933424G06Rik, 4933427D14Rik, 5730522E02Rik,
9130213A22Rik, A130057D12Rik, A830005F24Rik, A930033H14Rik, AA474408, Aaas, Aacs, Aak1, Aamdc, Aamp, Aar2, Aars1, Aars2, Aarsd1, Aasdh, Aasdhppt, Aatf, Abca14, Abca17, Abca2, Abca3, Abca5, Abca7, Abcb10, Abcb1b,
Abcb6, Abcb7, Abcc1, Abcc3, Abcd4, Abcf1, Abcf2, Abhd10, Abhd11, Abhd12, Abhd17a, Abhd17c, Abhd18, Abhd5, Abhd6, Abhd8, Abi2, Abitram, Abl1, Ablim1, Ablim3, Abr, Abt1, Acaca, Acadm,
Acads, Acat2, Acbd6, Accs, Acin1, Acly, Aco2, Acot7, Acot9, Acox1, Acox3, Acp2, Acp6, Acsf3, Acsl1, Acsl3, Acss2, Actb, Actn4, Actr1b, Actr3, Acvr1, Acvr1b, Acvr2a, Acy1,
Adam10, Adam17, Adamts9, Adamtsl5, Adap1, Adar, Adarb1, Adck5, Adgra3, Adgrg6, Adgrl1, Adh5, Adipor1, Adnp, Adpgk, Adprh, Adprm, Adprs, Adrm1, Adsl, Adss1, Aebp2, Aen, Afap1, Aff1,
Afg2a, Agap1, Agap3, Agbl3, Agbl5, Agfg1, Agk, Agl, Ago1, Ago3, Agpat2, Agps, Agrn, Ahctf1, Ahcyl2, Ahnak, Ahsa2, Aif1l, Aig1, Ajuba, Ak1, Ak6, Ak9, Akap1, Akap11,
Akap13, Akap17b, Akap7, Akap9, Akip1, Akt1s1, Akt3, Alad, Alas1, Aldh18a1, Aldh2, Aldh6a1, Aldh7a1, Aldh9a1, Aldoa, Alg1, Alg10, Alg12, Alg13, Alg14, Alg5, Alg6, Alg9, Alkbh2, Alkbh3,
Alkbh5, Als2, Alyref2, Ambra1, Amd1, Amdhd1, Amdhd2, Amfr, Amigo1, Amigo3, Ammecr1, Amotl1, Ampd3, Amz2, Anapc2, Anapc4, Anapc5, Angel1, Angptl4, Ank, Ankfy1, Ankhd1, Ankle2, Ankra2, Ankrd10,
Ankrd13c, Ankrd13d, Ankrd17, Ankrd24, Ankrd26, Ankrd39, Ankrd46, Ankrd52, Ankrd9, Anks1, Anks3, Ano1, Ano6, Anp32a, Anp32e, Antxr2, Anxa2, Anxa5, Ap1ar, Ap1g1, Ap1s2, Ap2b1, Ap3m1, Ap3s1, Ap3s2,
Ap4e1, Ap4m1, Ap5z1, Apba1, Apbb1, Apbb2, Apc2, Apeh, Apex1, Aph1a, Aph1b, Aph1c, Api5, Apip, Aplp2, Apobec1, Apol7a, Apoo, App, Appl2, Aqr, Araf, Arap1, Arap2, Arf3,
Arf4, Arf5, Arfgap1, Arfgef1, Arfgef2, Arfip1, Arhgap1, Arhgap10, Arhgap12, Arhgap21, Arhgap22, Arhgap23, Arhgap24, Arhgap26, Arhgap27, Arhgap35, Arhgap39, Arhgdia, Arhgef1, Arhgef12, Arhgef18, Arhgef40, Arhgef5, Arhgef7, Arid1a,
Arid2, Arid4a, Arid4b, Arid5a, Arih1, Ark2n, Arl1, Arl14ep, Arl2, Arl4a, Arl4c, Arl4d, Arl6ip1, Arl6ip4, Arl6ip5, Arl8a, Arl8b, Armc5, Armc6, Armcx5, Arnt, Arpc1a, Arpc2, Arpin, Arrb1,
Arrb2, Arrdc3, Arsk, Arvcf, Asap1, Asap2, Asb1, Asb6, Ascc3, Ascl4, Asf1a, Asf1b, Asl, Asns, Asph, Asphd1, Aspscr1, Asrgl1, Asxl1, Asxl2, Atad2b, Atad3a, Atat1, Ate1, Atf1,
Atf2, Atf3, Atf5, Atf6, Atf7, Atf7ip, Atg101, Atg12, Atg16l1, Atg16l2, Atg4b, Atg4c, Atg4d, Atg5, Atg7, Atic, Atl1, Atn1, Atosa, Atosb, Atp10d, Atp11c, Atp1a1, Atp1b3, Atp23,
Atp2a2, Atp2b1, Atp5f1a, Atp5f1d, Atp5f1e, Atp5mc2, Atp5mc3, Atp5me, Atp5mj, Atp5pb, Atp6ap2, Atp6v0b, Atp6v0c, Atp6v1d, Atp6v1h, Atp7a, Atp8b2, Atp9b, Atpsckmt, Atr, Atrn, Atxn1l, Atxn2, Atxn7l1, Atxn7l3,
AU040320, Aup1, Aurka, Aurkaip1, Auts2, Axin2, AY074887, Azi2, Azin1, B230307C23Rik, B3galt4, B3gnt2, B4galt3, B4galt5, B4galt7, B4gat1, Bace1, Bach1, Bad, Bag2, Bag3, Bag5, Baiap2, Baiap2l1, Banf1,
Banp, Bap1, Bard1, Basp1, Baz1b, Baz2a, Baz2b, Bbc3, Bbof1, Bbs1, Bbs12, BC049762, Bcap29, Bcar1, Bcar3, Bckdha, Bckdhb, Bcl2, Bcl2l11, Bcl3, Bcl7c, Bcl9, Bclaf1, Bdnf, Bdp1,
Becn1, Best1, Bet1, Bet1l, Bicc1, Bicdl1, Bid, Bin1, Birc2, Birc5, Birc6, Blcap, Blm, Bloc1s1, Bloc1s5, Bloc1s6, Bltp3a, Bmal1, Bmf, Bmi1, Bmp2k, Bmpr2, Bms1, Bnip1, Bnip3,
Bod1l, Bola1, Bola3, Borcs5, Bphl, Bpnt1, Bptf, Braf, Brca1, Brca2, Brcc3, Brd1, Brd2, Brd3, Brd4, Brd7, Brf1, Brf2, Bri3bp, Brwd1, Bscl2, Bsg, Bst2, Btaf1, Btbd1,
Btbd6, Btbd7, Btbd9, Btg1, Bub3, Bzw1, C1galt1, C1galt1c1, C1qbp, C1ql4, C2, C2cd2, C2cd3, C2cd4c, C8g, Ca2, Ca9, Caap1, Cab39, Cab39l, Cabin1, Cables2, Cacfd1, Cacnb1, Cacnb3,
Cad, Cadm2, Cadm4, Calm1, Calm2, Calm3, Calr, Calr3, Calu, Camk1, Camk2d, Camk2n1, Camk2n2, Camkk1, Caml, Camsap1, Camta1, Camta2, Cant1, Canx, Cap1, Capn15, Capn2, Capn5, Caprin1,
Capza1, Capza2, Capzb, Card10, Carf, Carhsp1, Carinh, Carm1, Carnmt1, Cars1, Casc3, Casd1, Cask, Casp2, Casp7, Casp8, Casp8ap2, Casp9, Castor2, Casz1, Catsper2, Catspere2, Cav1, Cbarp, Cbfa2t2,
Cbl, Cbr4, Cbx2, Cbx5, Cc2d1b, Ccbe1, Ccdc107, Ccdc124, Ccdc126, Ccdc137, Ccdc138, Ccdc146, Ccdc15, Ccdc157, Ccdc159, Ccdc171, Ccdc174, Ccdc18, Ccdc186, Ccdc191, Ccdc38, Ccdc40, Ccdc50, Ccdc57, Ccdc6,
Ccdc61, Ccdc62, Ccdc63, Ccdc66, Ccdc73, Ccdc74a, Ccdc77, Ccdc83, Ccdc86, Ccdc88a, Ccdc88c, Ccdc90b, Ccdc97, Ccl2, Ccl25, Ccm2, Ccn2, Ccna2, Ccnb2, Ccnc, Ccnd3, Ccne1, Ccne2, Ccnf, Ccng2,
Ccnj, Ccnjl, Ccnt1, Ccny, Ccnyl1, Ccp110, Cct2, Cct4, Cct5, Cct6b, Cct8, Cd109, Cd164, Cd1d1, Cd248, Cd24a, Cd274, Cd2bp2, Cd320, Cd55, Cd82, Cda, Cdan1, Cdc123, Cdc14b,
Cdc16, Cdc26, Cdc37, Cdc37l1, Cdc40, Cdc42bpa, Cdc42ep1, Cdc42ep3, Cdc42se1, Cdc73, Cdca2, Cdca7l, Cdh2, Cdhr4, Cdin1, Cdipt, Cdiptos, Cdk11b, Cdk13, Cdk14, Cdk18, Cdk19, Cdk2ap1, Cdk5, Cdk5r2,
Cdk5rap1, Cdk5rap2, Cdk7, Cdk8, Cdk9, Cdkal1, Cdkl2, Cdkn1c, Cdon, Cdpf1, Cdr2, Cdr2l, Cdt1, Cdv3, Cebpa, Cebpb, Cebpg, Cebpz, Cebpzos, Celf2, Celf4, Celf5, Cenpa, Cenpc1, Cenpe,
Cenpf, Cenpk, Cenpm, Cenpn, Cenpo, Cenpp, Cenpu, Cep104, Cep128, Cep135, Cep152, Cep162, Cep164, Cep250, Cep290, Cep350, Cep57, Cep57l1, Cep68, Cep70, Cep76, Cep78, Cep95, Cept1, Cerk,
Cers2, Cers6, Cetn4, Cfap184, Cfap20dc, Cfap221, Cfap298, Cfap36, Cfap410, Cfap52, Cfap97, Cgnl1, Cgref1, Chac1, Chadl, Chaf1b, Champ1, Chchd1, Chchd2, Chchd4, Chd1, Chd1l, Chd2, Chd4, Chd7,
Chd9, Chfr, Chic2, Chka, Chmp1a, Chn1, Chordc1, Chp1, Chpf, Chpf2, Chrac1, Chrdl2, Chst14, Chst15, Chst8, Chsy1, Chsy3, Chuk, Churc1, Ciao2a, Cib1, Cilk1, Cinp, Cip2a, Cirbp,
Cisd2, Cited2, Ciz1, Cks2, Clba1, Clcc1, Clcf1, Clcn2, Clcn5, Cldn12, Cldn34c1, Clk4, Cln6, Clp1, Clptm1, Clptm1l, Cltb, Cltc, Clu, Clybl, Cmas, Cmbl, Cmc2, Cmc4, Cmip,
Cmss1, Cmtm4, Cmtm6, Cnbd2, Cnep1r1, Cnih1, Cnih2, Cnih4, Cnksr3, Cnnm3, Cnnm4, Cnot11, Cnot4, Cnot7, Cnot8, Cnot9, Cnppd1, Cnpy3, Cnpy4, Cnst, Cntd1, Cntnap1, Coa3, Coa4, Coa6,
Coa8, Cobll1, Cog4, Cog5, Coil, Col23a1, Col26a1, Col27a1, Col4a5, Commd1, Commd1b, Commd2, Commd3, Commd6, Commd7, Comt, Comtd1, Cop1, Copa, Copb2, Copg1, Copg2, Coprs, Cops2, Cops4,
Cops6, Cops7b, Cops8, Copz1, Coq2, Coq3, Coq4, Coq5, Coq8a, Coq8b, Coro1a, Coro1b, Coro2a, Coro6, Cox10, Cox15, Cox16, Cox19, Cox20, Cox5a, Cox7a2, Coxfa4l3, Cp, Cpe, Cpeb2,
Cplane1, Cpne1, Cpne2, Cpne8, Cpq, Cpsf1, Cpsf6, Cpt1a, Cpt1c, Cptp, Crbn, Creb1, Creb3, Creb3l3, Creb5, Crebzf, Creld2, Crem, Crip2, Crlf3, Cryz, Cryzl1, Csf1, Csgalnact2, Csn3,
Csnk1d, Csnk1g1, Csnk2a2, Csnk2b, Cspp1, Csrnp1, Csrnp2, Csrp2, Cst3, Cstb, Cstf1, Cstf2, Cstf2t, Cstf3, Ctbp2, Ctcf, Ctdsp1, Ctdspl2, Ctnna2, Ctnna3, Ctnnb1, Ctnnbip1, Ctnnd1, Ctsd, Ctsh,
Cttn, Cttnbp2nl, Cuedc1, Cul2, Cul3, Cul4a, Cul4b, Cul5, Cux1, Cwc15, Cwc25, Cwc27, Cwf19l2, Cxcl11, Cxxc1, Cxxc4, Cxxc5, Cyb561, Cyb561d1, Cyb5b, Cyb5d1, Cyb5d2, Cyb5r1, Cyb5r4, Cybc1,
Cyp26a1, Cyp51, Cyren, Cyrib, Cyth1, Cyth2, D17H6S53E, D2hgdh, D630045J12Rik, D7Ertd443e, D930048N14Rik, Dab2, Dag1, Dagla, Dap, Dap3, Dapk2, Daxx, Dazap2, Dbf4, Dbp, Dbr1, Dcaf10, Dcaf12, Dcaf13,
Dcaf6, Dcaf8, Dcakd, Dcp1a, Dcph1, Dcps, Dcst1, Dctd, Dctn1, Dctn6, Dcun1d1, Dcun1d3, Dcun1d4, Ddb1, Ddb2, Ddhd1, Ddhd2, Ddit3, Ddit4, Ddost, Ddx18, Ddx19a, Ddx19b, Ddx20, Ddx24,
Ddx39a, Ddx39b, Ddx3x, Ddx46, Ddx47, Ddx51, Ddx54, Ddx55, Deaf1, Def8, Dek, Dennd10, Dennd1a, Dennd5a, Depdc5, Derl1, Desi2, Dffb, Dgat2, Dgcr6, Dgkd, Dgkz, Dguok, Dhcr24, Dhdds,
Dhfr, Dhodh, Dhrs7, Dhx16, Dhx30, Dhx32, Dhx33, Dhx34, Dhx35, Dhx9, Diablo, Dido1, Dip2a, Dip2c, Dipk1a, Dipk1b, Dixdc1, Dlg1, Dlg5, Dlx3, Dmac2l, Dmap1, Dmwd, Dmxl1, Dna2,
Dnaaf1, Dnaaf19, Dnah17, Dnai4, Dnaja1, Dnaja2, Dnaja3, Dnajb1, Dnajb12, Dnajb14, Dnajb2, Dnajb4, Dnajb5, Dnajc11, Dnajc15, Dnajc19, Dnajc21, Dnajc24, Dnajc4, Dnajc5, Dnajc7, Dnajc9, Dnal1, Dnal4, Dnlz,
Dnm1, Dnpep, Dnttip1, Dock1, Dock5, Dock7, Dock9, Dolk, Donson, Dop1a, Dop1b, Dot1l, Dpagt1, Dph1, Dph3, Dph6, Dph7, Dpp8, Dpp9, Dpy19l4, Dr1, Dram1, Dram2, Drap1, Drc3,
Drg2, Dsel, Dsn1, Dst, Dstn, Dstyk, Dtd1, Dtl, Dtnb, Dtwd1, Dtwd2, Dtx3, Dtx3l, Dus2, Dusp1, Dusp10, Dusp12, Dusp14, Dusp19, Dusp28, Dusp3, Dusp5, Dut, Dvl1, Dvl2,
Dvl3, Dync1i2, Dync1li2, Dynll2, Dynlt1, Dynlt2b, Dyrk1a, Dyrk1b, Dzank1, Dzip3, E130116L18Rik, E2f3, E2f5, E2f7, E2f8, Eapp, Ebag9, Ebf3, Ebpl, Ecd, Echdc1, Echs1, Eci1, Eci2, Ecpas,
Ecscr, Edc3, Edc4, Eef1a1, Eef1akmt2, Eef1g, Eefsec, Eeig1, Eeig2, Eepd1, Efcab12, Efcab14, Efcab7, Efemp1, Efemp2, Efnb2, Efr3a, Eftud2, Egfl7, Egln2, Egr1, Egr2, Ehd1, Ehd2, Ehmt2,
Ei24, Eif1, Eif1a, Eif1ad, Eif1b, Eif2ak4, Eif2b3, Eif2s1, Eif3b, Eif3c, Eif3f, Eif3g, Eif3h, Eif3i, Eif3m, Eif4a1, Eif4a2, Eif4e2, Eif4ebp1, Eif4g1, Eif4h, Elac1, Elavl1, Elavl2, Elf1,
Elf2, Elf3, Elk1, Elk3, Elk4, Ell, Elmod2, Elmod3, Elovl7, Elp1, Elp2, Elp5, Emc1, Emc4, Emc6, Emc7, Eme1, Eml6, Endog, Endov, Enoph1, Enpp4, Entpd1, Entpd5, Eny2,
Eogt, Ep300, Ep400, Epb41l1, Epb41l2, Epc1, Epc2, Epdr1, Epha7, Ephb1, Ephb6, Epm2aip1, Epn1, Epo, Epop, Eps15, Eps15l1, Eral1, Erap1, Erbb3, Erbin, Erc1, Ercc1, Ercc3, Ercc4,
Ercc5, Ercc6l2, Erfe, Ergic1, Eri1, Erich1, Erlin1, Erlin2, Ermp1, Erp29, Errfi1, Esd, Esr1, Ess2, Esyt1, Esyt2, Etaa1, Etl4, Etnk1, Ets1, Etv6, Eva1b, Evc, Evi5, Exd1,
Exd2, Exoc2, Exoc3, Exoc8, Exosc1, Exosc2, Exosc3, Exosc4, Exosc5, Exosc8, Ext1, Ext2, Ezh1, Ezh2, F11r, Fa2h, Faah, Faap100, Faf1, Fam107a, Fam107b, Fam114a2, Fam120a, Fam120b, Fam133b,
Fam135a, Fam149b, Fam161a, Fam168a, Fam168b, Fam171a1, Fam171a2, Fam171b, Fam187b, Fam219b, Fam220a, Fam227b, Fam229b, Fam234b, Fam241b, Fam32a, Fam3c, Fam53a, Fam53c, Fam76b, Fam90a1b, Fam98b, Fam98c, Fan1, Fancc,
Fance, Fank1, Far1, Farp1, Farp2, Farsa, Fastk, Fastkd1, Fastkd3, Fastkd5, Fbf1, Fbrsl1, Fbxl12, Fbxl14, Fbxl17, Fbxl21, Fbxl5, Fbxo21, Fbxo24, Fbxo3, Fbxo30, Fbxo31, Fbxo33, Fbxo34, Fbxo36,
Fbxo38, Fbxo7, Fbxo9, Fbxw2, Fbxw5, Fbxw7, Fbxw8, Fbxw9, Fcho1, Fchsd1, Fchsd2, Fdx2, Fdxr, Fen1, Fermt1, Fermt2, Fgf20, Fgf9, Fgfr2, Fgfr3, Fgfrl1, Fhip1b, Fhl3, Fhod3, Fibp,
Fig4, Fignl1, Fip1l1, Fis1, Fitm2, Fiz1, Fkbp3, Fkbp4, Fkbp7, Fkbp9, Fkrp, Flcn, Flii, Flna, Flnc, Flot1, Flot2, Flrt3, Flt3l, Flvcr2, Flywch1, Fmc1, Fnip2, Fntb, Focad,
Fos, Fosl2, Foxa2, Foxd2, Foxj2, Foxj3, Foxk2, Foxm1, Foxn2, Foxo6, Foxp4, Foxq1, Foxred1, Fpgs, Fpgt, Fra10ac1, Frg1, Frg2f1, Frmd4a, Frmd4b, Frmd6, Frs3, Fsip1, Fst, Ftl1,
Fto, Fubp1, Fubp3, Fundc1, Furin, Fus, Fut10, Fxr1, Fyco1, Fyttd1, Fzd1, Fzd4, Fzd8, G2e3, Gaa, Gabarap, Gabarapl2, Gabpb1, Gabpb2, Gadd45g, Gadd45gip1, Galk1, Galk2, Galnt11, Ganc,
Gapdh, Garem1, Garin1a, Garin1b, Garnl3, Gars1, Gart, Gas2, Gata6, Gatad1, Gatb, Gba2, Gbe1, Gbf1, Gch1, Gclm, Gcn1, Gcnt4, Gde1, Gdi1, Gdpd5, Gdpgp1, Gemin2, Gemin7, Get1,
Get4, Gfap, Gfer, Gfpt1, Gga2, Ggact, Ggct, Ggn, Ggps1, Ggt7, Ghitm, Ghr, Gimap9, Gin1, Gins1, Gins3, Gins4, Gipc1, Git1, Gk5, Gkap1, Glb1l, Glcci1, Glce, Glg1,
Glipr2, Glmn, Glo1, Gls, Gls2, Glt8d1, Gltp, Glyr1, Gm10549, Gm10643, Gm10644, Gm10762, Gm10778, Gm10840, Gm11042, Gm11175, Gm20390, Gm20422, Gm20517, Gm20532, Gm20695, Gm20715, Gm21981, Gm21985, Gm21992,
Gm26938, Gm27029, Gm28036, Gm28042, Gm28044, Gm28047, Gm28051, Gm28778, Gm29394, Gm29427, Gm29609, Gm3625, Gm5089, Gm5447, Gm5468, Gm5617, Gm9903, Gm9925, Gm9936, Gm9955, Gm9958, Gmcl1, Gmeb2, Gmppa, Gmps,
Gna12, Gna14, Gnai2, Gnaq, Gnb1, Gnb1l, Gnb2, Gne, Gng12, Gng5, Gnl3, Gnptab, Gnptg, Golga1, Golga5, Golm2, Gon7, Gorasp2, Gosr2, Got1, Got2, Gpam, Gpank1, Gpat4, Gpatch1,
Gpatch11, Gpatch2, Gpatch3, Gpc4, Gpc5, Gpc6, Gpcpd1, Gpd2, Gphr, Gpn2, Gpn3, Gpr107, Gpr108, Gpr137, Gpr155, Gpr160, Gpr19, Gpr85, Gprasp1, Gprc5a, Gprc5b, Gpx1, Gpx4, Gramd1a, Gramd1b,
Gramd2b, Gramd4, Grep1, Grk2, Grk4, Grk5, Grpel2, Grsf1, Gsdme, Gse1, Gsk3b, Gstcd, Gstm1, Gsto1, Gstt1, Gtf2a1, Gtf2a2, Gtf2f1, Gtf2f2, Gtf2h1, Gtf2h2, Gtf2h4, Gtf2i, Gtf3a, Gtf3c2,
Gtf3c3, Gtf3c6, Gtpbp10, Gtpbp3, Gtpbp4, Gtpbp6, Gtse1, Gucd1, H2ac11, H2ac13, H2ac21, H2ac22, H2ac23, H2ac4, H2ac6, H2ac7, H2ac8, H2az2, H2bc14, H2bc7, H3c2, H4c1, Habp4, Hace1, Hacl1,
Hapln4, Has3, Haus3, Haus4, Haus5, Haus6, Hcfc2, Hcn3, Hcrtr1, Hdac4, Hdac5, Hdac6, Hdac7, Hddc2, Hddc3, Hdhd2, Hdlbp, Heatr3, Heatr5b, Hebp2, Hectd1, Hectd4, Heg1, Hells, Helq,
Hemk1, Hemk2, Herc2, Herpud1, Hes1, Hexim1, Hexim2, Hey2, Hgh1, Hibch, Hic1, Hif1an, Hilpda, Hinfp, Hint3, Hipk1, Hipk2, Hipk3, Hipk4, Hira, Hist1h2ap, Hivep1, Hk2, Hlcs, Hlx,
Hmces, Hmg20b, Hmga2, Hmgb1, Hmgcl, Hmgcr, Hmgn2, Hnf1b, Hnrnpa0, Hnrnpa2b1, Hnrnpa3, Hnrnpc, Hnrnpdl, Hnrnpf, Hnrnph1, Hnrnph3, Hnrnpk, Hnrnpu, Homer1, Homer3, Hook1, Hp1bp3, Hpf1, Hps1, Hps3,
Hps5, Hras, Hs1bp3, Hs2st1, Hs3st1, Hs6st1, Hsbp1, Hsd17b11, Hsd17b12, Hsd17b4, Hsf4, Hsp90aa1, Hsp90ab1, Hspa2, Hspa4, Hspa5, Hspb2, Hspb6, Hspe1, Htr1b, Htra1, Htra2, Hus1, Hycc2, Hyi,
Hypk, Iars1, Iba57, Ice1, Ice2, Id1, Id3, Idh1, Idh2, Idh3a, Idua, Ier2, Ier3, Ier5, Iffo1, Ifih1, Ifnar1, Ifnar2, Ifngr2, Ift122, Ift172, Ift22, Ift25, Ift38, Ift46,
Ift56, Ift88, Iftap, Igf1r, Igf2bp2, Igfbp4, Ighmbp2, Igsf8, Igsf9, Ihh, Ikbkb, Ikzf2, Il10rb, Il11ra1, Il17rc, Il4i1, Il6, Il6ra, Il7, Ildr2, Ilk, Ilkap, Immp2l, Immt, Impdh1,
Inafm2, Inava, Inca1, Ing2, Ing3, Ing5, Inhca, Ino80b, Inpp4a, Inpp5a, Inpp5e, Inpp5j, Inpp5k, Inppl1, Insig2, Insr, Ints1, Ints10, Ints11, Ints12, Ints14, Ints2, Ints4, Ints5, Ints6,
Intu, Ipo13, Ipo5, Ipo8, Ipp, Ippk, Iqank1, Iqce, Iqcg, Iqgap1, Iqsec1, Irak1, Irak2, Irf2, Irf2bp1, Irf2bp2, Irf9, Irgm1, Irs2, Isca1, Isca2, Iscu, Isoc1, Ist1, Isy1,
Itfg1, Itga2b, Itga3, Itga5, Itgav, Itgb1, Itgb3, Itgb3bp, Itgb5, Itpa, Itpka, Itpkc, Itpr1, Itprip, Itpripl2, Itsn1, Ivns1abp, Jade1, Jade3, Jag1, Jak3, Jkamp, Jmjd1c, Jmjd7, Jmjd8,
Jrkl, Junb, Jup, Kalrn, Kansl1, Kansl1l, Kansl2, Kansl3, Kat2a, Kat8, Katna1, Katnal1, Katnb1, Katnbl1, Kbtbd3, Kbtbd4, Kbtbd6, Kcnj4, Kcnk18, Kctd15, Kctd18, Kctd21, Kctd5, Kctd6, Kdelr2,
Kdelr3, Kdg4, Kdm1a, Kdm1b, Kdm2b, Kdm4c, Kdm4d, Kdm5a, Kdm5b, Kdm5c, Kdm6a, Kdm8, Kdsr, Keap1, Khdc4, Khdrbs1, Khdrbs3, Khsrp, Kif11, Kif13b, Kif15, Kif16b, Kif18a, Kif18b, Kif1c,
Kif20a, Kif2a, Kif2c, Kif3b, Kif5b, Kifap3, Kifc1, Kifc5b, Kirrel1, Kirrel3, Kitl, Kiz, Klc2, Klf11, Klf13, Klf16, Klf3, Klf7, Klhdc10, Klhdc2, Klhdc4, Klhdc8b, Klhl11, Klhl12, Klhl17,
Klhl2, Klhl20, Klhl22, Klhl24, Klhl25, Klhl35, Klhl36, Kmt2a, Kmt2d, Kmt2e, Kmt5a, Kmt5b, Knl1, Knstrn, Kpna2, Kpna3, Kpna4, Kpnb1, Krcc1, Kremen1, Krr1, Krt18, Krt20, Krt8, Krt86,
Ksr1, Kxd1, L2hgdh, L3hypdh, L3mbtl3, Lactb2, Lamb2, Lamb3, Lamtor1, Lap3, Laptm4b, Larp4, Las1l, Lasp1, Lats1, Lbhd1, Lbp, Lca5l, Lcmt2, Lcorl, Ldaf1, Ldah, Ldb1, Ldha, Ldlrap1,
Lefty1, Lekr1, Lemd3, Leng8, Leng9, Leo1, Lgals9, Lgalsl, Lhfpl2, Lhx4, Lias, Lif, Limd2, Limk1, Limk2, Lin52, Litaf, Lman1, Lmbr1, Lmbr1l, Lmbrd2, Lmna, Lmnb1, Lmo4, Lmo7,
Lnpk, Lonp2, Lpcat1, Lpcat3, Lpcat4, Lpgat1, Lpin1, Lratd2, Lrch3, Lrch4, Lrig2, Lrmda, Lrp11, Lrp6, Lrrc1, Lrrc14, Lrrc20, Lrrc24, Lrrc27, Lrrc42, Lrrc46, Lrrc56, Lrrc57, Lrrc8a, Lrrc8b,
Lrrc8d, Lrriq3, Lrrk1, Lrsam1, Lsm14b, Lsm2, Lsm3, Lsm5, Lsm6, Lsmem1, Lsr, Lta4h, Ltbp2, Ltbr, Luc7l3, Ly75, Lyn, Lyplal1, Lyrm9, Lysmd3, Lyst, Lzic, Lztfl1, Lzts2, Macf1,
Macroh2a1, Mad2l1, Mad2l1bp, Madcam1, Maea, Maf, Maf1, Mafa, Mafk, Mageb3, Magi1, Magohb, Maip1, Malt1, Maml1, Maml3, Man1a2, Man1b1, Man2a2, Man2b2, Man2c1, Manbal, Map2k1, Map2k2, Map2k3,
Map2k4, Map2k5, Map2k6, Map3k1, Map3k10, Map3k12, Map3k20, Map3k5, Map4, Map4k4, Map4k5, Mapda, Mapk1, Mapk11, Mapk14, Mapk1ip1, Mapk1ip1l, Mapk3, Mapk4, Mapk6, Mapk8, Mapk8ip3, Mapre3, Mapt, Marchf4,
Marchf6, Marchf7, Marchf8, Mark2, Mark4, Maskbp3, Mast1, Mast3, Mat2b, Matcap1, Mbd2, Mbd5, Mblac2, Mbnl1, Mboat1, Mboat7, Mcee, Mcl1, Mcm10, Mcm2, Mcm3ap, Mcm4, Mcm7, Mcm8, Mcmbp,
Mcph1, Mcrip1, Mcrs1, Mcts2, Mcu, Mdc1, Mdm4, Mdp1, Me2, Meaf6, Med1, Med13, Med13l, Med14, Med15, Med16, Med20, Med28, Med29, Med30, Med31, Med4, Med6, Med8, Mef2a,
Mef2d, Megf10, Megf8, Meis1, Memo1, Men1, Mesd, Metap1d, Metrnl, Mettl14, Mettl15, Mettl18, Mettl2, Mettl21a, Mettl22, Mettl26, Mettl3, Mettl5, Mettl6, Mettl8, Mex3a, Mex3b, Mex3c, Mfap1a, Mfap1b,
Mfap3, Mfap3l, Mff, Mfn2, Mfsd11, Mgat1, Mgat4b, Mgme1, Mgst1, Mgst2, Mgst3, Mia2, Mia3, Mical3, Micall1, Micu1, Mid1, Midn, Mien1, Mier1, Mif, Mif4gd, Mindy2, Mindy3, Mink1,
Mipep, Mis18bp1, Misp3, Mitd1, Mkks, Mkln1, Mkrn1, Mkrn2, Mkrn3, Mkx, Mlf2, Mlh1, Mllt10, Mllt11, Mllt3, Mlst8, Mmadhc, Mmd, Mmp13, Mmp17, Mms22l, Mnat1, Mnd1, Mob2, Mogs,
Mon1a, Mon1b, Mospd1, Mov10, Mpc2, Mpdu1, Mphosph10, Mphosph6, Mphosph8, Mplkip, Mpnd, Mpp3, Mpst, Mpv17, Mpzl1, Mre11a, Mrgbp, Mri1, Mrm2, Mroh1, Mroh8, Mrpl1, Mrpl10, Mrpl16, Mrpl2,
Mrpl20, Mrpl21, Mrpl27, Mrpl3, Mrpl30, Mrpl33, Mrpl34, Mrpl35, Mrpl38, Mrpl39, Mrpl40, Mrpl41, Mrpl42, Mrpl44, Mrpl45, Mrpl46, Mrpl48, Mrpl52, Mrpl57, Mrpl58, Mrps11, Mrps14, Mrps15, Mrps16, Mrps17
